# Highly expressed in Fibroblast gum fetal

Organism: Homo sapiens
Source: miEAA, Cellular miRNAome Highly expressed mature

microRNAs (10):
- hsa-miR-22-3p
- hsa-miR-222-3p
- hsa-miR-127-3p
- hsa-miR-92a-3p
- hsa-miR-191-5p
- hsa-miR-100-5p
- hsa-let-7f-5p
- hsa-let-7a-5p
- hsa-miR-99b-5p
- hsa-miR-221-3p
